# blood platelet

Organism: Homo sapiens
Source: Harmonizome dataset TISSUES Experimental Tissue Protein Expression Evidence Scores
Set type: tissue
Association: protein-tissue associations by integrating evidence from experimental studies
Measurement: association by data aggregation

A minute, nonnucleated, disklike cytoplasmic body found in the blood plasma of mammals that is derived from a megakaryocyte and functions to promote blood clotting. (BRENDA Tissue and Enzyme Source Ontology, BTO_0000132)

Genes (77):
- GTF2H4 (general transcription factor IIH subunit 4)
- FLNA (filamin A)
- SPTBN4 (spectrin beta, non-erythrocytic 4)
- NCF1 (neutrophil cytosolic factor 1)
- ENPP1 (ectonucleotide pyrophosphatase/phosphodiesterase 1)
- VCL (vinculin)
- SPTB (spectrin beta, erythrocytic)
- DDI1 (DDI proteasomal shuttling factor 1)
- GPI (glucose-6-phosphate isomerase)
- SPTBN2 (spectrin beta, non-erythrocytic 2)
- NHERF4 (NHERF family PDZ scaffold protein 4)
- WDFY3 (WD repeat and FYVE domain containing 3)
- SMC3 (structural maintenance of chromosomes 3)
- SPTA1 (spectrin alpha, erythrocytic 1)
- VWF (von Willebrand factor)
- CLTC (clathrin heavy chain)
- NBEAL1 (neurobeachin like 1)
- DIAPH1 (diaphanous related formin 1)
- MMRN1 (multimerin 1)
- SPATA17 (spermatogenesis associated 17)
- F5 (coagulation factor V)
- ZNF559 (zinc finger protein 559)
- TAF1B (TATA-box binding protein associated factor, RNA polymerase I subunit B)
- WNT8B (Wnt family member 8B)
- UBE2O (ubiquitin conjugating enzyme E2 O)
- DAAM2 (dishevelled associated activator of morphogenesis 2)
- TPP2 (tripeptidyl peptidase 2)
- UTRN (utrophin)
- HSP90AA1 (heat shock protein 90 alpha family class A member 1)
- VCP (valosin containing protein)
- CCT3 (chaperonin containing TCP1 subunit 3)
- LRRC57 (leucine rich repeat containing 57)
- YARS1 (tyrosyl-tRNA synthetase 1)
- DYNC1H1 (dynein cytoplasmic 1 heavy chain 1)
- NEXN (nexilin F-actin binding protein)
- IRF7 (interferon regulatory factor 7)
- SLC12A1 (solute carrier family 12 member 1)
- PDIA4 (protein disulfide isomerase family A member 4)
- EHD1 (EH domain containing 1)
- UNC13D (unc-13 homolog D)
- COPA (coat protein complex I subunit alpha)
- ALB (albumin)
- MYO18A (myosin XVIIIA)
- LTF (lactotransferrin)
- HSP90B1 (heat shock protein 90 beta family member 1)
- TMC1 (transmembrane channel like 1)
- CASS4 (Cas scaffold protein family member 4)
- CFAP36 (cilia and flagella associated protein 36)
- WDR44 (WD repeat domain 44)
- ZSCAN12 (zinc finger and SCAN domain containing 12)
- WDR1 (WD repeat domain 1)
- CCDC181 (coiled-coil domain containing 181)
- KIF16B (kinesin family member 16B)
- HK1 (hexokinase 1)
- DAAM1 (dishevelled associated activator of morphogenesis 1)
- FGB (fibrinogen beta chain)
- FGA (fibrinogen alpha chain)
- DCTN1 (dynactin subunit 1)
- STIP1 (stress induced phosphoprotein 1)
- CNGB1 (cyclic nucleotide gated channel subunit beta 1)
- ARHGAP45 (Rho GTPase activating protein 45)
- ACLY (ATP citrate lyase)
- CREB1 (cAMP responsive element binding protein 1)
- NBEAL2 (neurobeachin like 2)
- P4HB (prolyl 4-hydroxylase subunit beta)
- UGGT1 (UDP-glucose glycoprotein glucosyltransferase 1)
- UGGT2 (UDP-glucose glycoprotein glucosyltransferase 2)
- ANK1 (ankyrin 1)
- PIEZO2 (piezo type mechanosensitive ion channel component 2)
- GPD2 (glycerol-3-phosphate dehydrogenase 2)
- PYGL (glycogen phosphorylase L)
- PYGB (glycogen phosphorylase B)
- UBR4 (ubiquitin protein ligase E3 component n-recognin 4)
- SYTL4 (synaptotagmin like 4)
- PSPC1 (paraspeckle component 1)
- CREM (cAMP responsive element modulator)
- VPS13A (vacuolar protein sorting 13 homolog A)
